# L-755,507

Organism: Homo sapiens
Source: Probes & Drugs

Targets (12):
- ADRB1 (adrenoceptor beta 1): biochemical pActivity 6.47; cellular pActivity 6.48
- ADRB2 (adrenoceptor beta 2): biochemical pActivity 6.76; cellular pActivity 6.61
- ADRB3 (adrenoceptor beta 3): agonist; biochemical pActivity 10.1; cellular pActivity 9.0
- ALOX15 (arachidonate 15-lipoxygenase): biochemical pActivity 5.1
- BLM (BLM RecQ like helicase): biochemical pActivity 4.4
- CYP3A4 (cytochrome P450 family 3 subfamily A member 4): biochemical pActivity 5.1
- FFP: biochemical pActivity 4.6
- GPR65 (G protein-coupled receptor 65): cellular pActivity 5.29
- KDM4E (lysine demethylase 4E): biochemical pActivity 5.05
- LEF: biochemical pActivity 4.5
- MAPT (microtubule associated protein tau): biochemical pActivity 4.75
- RORC (RAR related orphan receptor C): biochemical pActivity 4.65
